CIMAP2 (Homo sapiens): relations recorded in MSigDB transcription factor motif sets

CIMAP2 has its expression controlled by BACH2; JUN.